microRNA set: response to odorant (GO:1990834)
Species: Rattus norvegicus
Database: miEAA, GO Annotations indirect mature

microRNAs (1):
- rno-miR-17-5p
